Organism: Homo sapiens
Source: miEAA, NPInter precursor

microRNAs (3):
hsa-mir-148a, hsa-mir-148b, hsa-mir-24-1

microRNA set: RP11-488C13.6
